Disease: Gabriele-de Vries syndrome
Species: Mus musculus
Database: Alliance of Genome Resources disease annotations
Description: An autosomal dominant intellectual developmental disorder characterized by delayed psychomotor development, variable cognitive impairment, often with behavioral problems, feeding problems, some movement abnormalities, and dysmorphic facial features that has material basis in heterozygous mutation in the YY1 gene on chromosome 14q32.
Identifier: DOID:0070802
Synonyms: GADEVS; YY1-RELATED CONDITION
Parent terms: is a autosomal dominant intellectual developmental disorder; is a syndrome
Evidence codes: IEA electronic annotation

Associated genes (1):
- Yy1 (YY1 transcription factor): implicated via orthology, IEA based on YY1 (Hsa)
